L-iduronidase activity
Canis lupus familiaris, Gene Ontology annotations

Catalysis of the hydrolysis of alpha-L-iduronosidic linkages in dermatan sulfate. Can also hydrolyze alpha-L-iduronosidic linkages in heparan sulfate.

Identifier: GO:0003940
Parent terms: is a hydrolase activity, hydrolyzing O-glycosyl compounds
Aspect: molecular function
Evidence codes: IBA biological aspect of ancestor; IEA electronic annotation; ISS sequence or structural similarity

Genes annotated directly (1):
- IDUA (alpha-L-iduronidase): enables, IBA; IEA; ISS
